CYP4F22 (Homo sapiens): relations recorded in curated interaction databases

CYP4F22 interacts with AQP6 (IntAct/BioGRID) [PMID 32296183]; ATP2A3 (BioGRID) [PMID 33961781]; C18orf21 (BioGRID) [PMID 33961781]; C3orf52 (BioGRID) [PMID 33961781]; CCR1 (BioGRID) [PMID 33961781]; MBNL1 (BioGRID) [PMID 33961781]; MSMO1 (IntAct/BioGRID) [PMID 32296183]; OR2A4 (BioGRID) [PMID 33961781]; PCDHB3 (BioGRID) [PMID 33961781]; PIGH (BioGRID) [PMID 33961781]; REEP2 (IntAct/BioGRID) [PMID 32296183]; SSUH2 (BioGRID) [PMID 33961781]; ST6GALNAC6 (BioGRID) [PMID 33961781]; TLCD4 (IntAct/BioGRID) [PMID 32296183].